GO0050847 progesterone receptor signaling pathway
Homo sapiens, miEAA, miRWalk GO mature

microRNAs (18):
- hsa-miR-335-5p
- hsa-miR-590-3p
- hsa-miR-33a-5p
- hsa-miR-218-5p
- hsa-miR-331-3p
- hsa-miR-30c-5p
- hsa-miR-27a-3p
- hsa-miR-200c-3p
- hsa-miR-21-5p
- hsa-miR-205-5p
- hsa-miR-221-3p
- hsa-miR-130b-3p
- hsa-miR-1-3p
- hsa-let-7b-5p
- hsa-miR-484
- hsa-miR-124-3p
- hsa-miR-93-5p
- hsa-miR-23b-3p
